ZNF564 (zinc finger protein 564)
Homo sapiens, ChEA3 tissue library, skin

Content: genes co-expressed with the factor in samples of this tissue

Co-expressed genes (300):
RP11-747H7.1, RP11-308D16.1, LRRC9, RP11-292B8.2, SLC16A12, MTATP6P11, MTND4LP24, RP11-483M24.2, INSL5, TEX26, MTCO3P28, YBX1P7, RP11-747H12.7, MTCO1P7, IPCEF1, AGR3, C11orf97, CTC-325H20.7, DNAI7, SQSTM1P1, TTC29, RP5-926E3.1, OR13E1P, VN1R51P, APOBEC4,
RP11-467J12.4, AC007679.4, AC073109.2, RP11-402J7.2, DRC9, CTC-303L1.1, EFHC2, TTLL9, TEKT1, RAD17P1, CRISP2, RP11-747H12.4, SFTPA2, ANKRD45, RP11-321E8.8, ZFP3, SCGB2A1, CFAP144, RP4-665N4.4, GSAP, RP11-203L2.3, DYNLRB2, IQUB, ZNF663P, VTI1BP4,
SPATA6, CFAP90, CRH, SPDYE19P, KCTD9P4, C1orf141, C6orf118, CCDC81, FAM216B, AMELX, RP11-756P10.7, RP13-383K5.4, H4C7, SLC4A1APP2, ARMC3, CR392000.1, RBM17P2, CATSPERD, MS4A8, MTRNR2L3, PPP1R42, RP11-342A23.1, CTB-16J4.1, TTLL6, RIIAD1,
KIF27, SF3A3P1, RP11-728K20.1, RPS7P3, DNAI2, FABP6, MTAPP1, FAM181A, OR7E47P, ROPN1L, CTD-2020P22.1, SLC9C2, SPATS1, AL365273.1, DNALI1, RP11-1396O13.22, UBXN10, CIMAP3, ZNF736P11Y, SPEF1, MAML3, ZNF519P1, CEP126, ANKRD20A11P, RP11-460N20.4,
SUSD4, DRC3, DLEU7, ZNF8-ERVK3-1, MARK3P1, AF196972.3, EIF4BP2, SFR1P1, FBXO36, DNAI1, UNC5C, OR5K3, ARMC2, EPPIN, CFAP100, CCDC74B, RSPH4A, FGF20, ICA1L, C20orf96, FRMPD2B, RP3-509I19.6, RPSAP67, LCA5L, DNAH11,
NUDT17, LRRIQ1, RPS3AP30, RP11-11A9.1, MTCO1P48, ADGB, DYNLT5, CFAP70, SPMIP6, CFAP276, ZBBX, CRACDL, DCDC1, CFAP126, DNAL1, OSBPL6, RPS24P14, LRRC10B, SNRPCP3, CFAP95, RP11-163G10.4, GCNT1P1, RP11-639F1.3, CFAP73, ERBB4,
CCDC17, STPG2, CCDC78, AADAC, ERLN, C10orf55, LRRC71, LRRC70, AC016772.4, DNAH12, RPL26P3, AC007875.2, TRDMT1, TMEM14EP, CFAP161, HSFY2, C2orf81, CTAGE4, ABCA13, LDLRAD1, BPIFB1, CA1, IFT38, PVRIG2P, CIMIP1,
CROCC2, POU2AF3, BEND5, NPIPB7, RPS15AP18, SNRPCP14, MTND4P23, SNX25P1, WDR86, AC073869.2, RP11-346M5.1, ITIH4, HS6ST2, ACR, TRIM38, MAP6, MTND4P16, USP51, SNRPCP13, RPGRIP1L, TMEM232, MTND4P9, LRRC46, C6, ZNF646P1,
DYNLT4, CHST9, RP11-405F3.2, KCNRG, PIGZ, SFTPB, KIAA0825, ENPP3, RD3, CCDC40, MAPK15, EFCAB6, CLXN, CFAP96, CFAP43, AC004076.7, AC026348.1, TM2D2, CATSPERE, LAIR1, NEK11, NPIPB15, HYDIN, BBOF1, STX19,
CCDC190, FYB2, CD200R1L, KCNJ16, SPATA17, HOATZ, VWA3A, BMP3, ACTR3C, AC138517.4, AC022153.1, PLEKHS1, RPL23P4, ANKRD20A1, RP11-481N16.1, GRM5, CABCOCO1, PACRG, AC006014.8, RBM17P3, AC004019.10, ARSDP1, SRD5A2, DNAH7, ODAD1,
HMGN2P46, RP11-113C12.4, CLCNKB, CCDC39, TMEM74B, RP1, ZBTB44, TMEM231, NDST4, MTCO3P45, CCP110, ECRG4, DOCK7, AC136289.1, FMO2, RPL13AP17, CNTN4, OR7E122P, RFX3, SPEF2, RPS3AP29, KB-1205A7.1, SCGB1A1, MTATP6P14, TTC6,
CNTN5, RSPH10B, MAT1A, SDC4P, CYP4F29P, SLC6A20, MAP2K4P1, ZNF723, DTHD1, MYLIP, EFCAB10, TFF3, SDR42E2, ZP3RP, DNAH10, ERN2, DNAH2, STOX1, CSPP1, HNMT, VTI1B, DNAH3, FAM227A, KIF9, NXF2B
